Organism: Homo sapiens
Source: Orphanet rare diseases and associated genes

Associated genes (1):
- RYR1 (ryanodine receptor 1): disease-causing germline mutation(s), PMID:21514828 PMID:18765655

Disease: King-Denborough syndrome
King-Denborough syndrome is a rare genetic non-dystrophic myopathy characterized by the triad of congenital myopathy, dysmorphic features and susceptibility to malignant hyperthermia. Patients present with a wide phenotypic range, including delayed motor development, muscle weakness and fatigability, ptosis and facies myopathica (with or without creatine kinase elevations), skeletal abnormalities (e.g. short stature, scoliosis, kyphosis, lumbar lordosis and pectus carinatum/excavatum), mild dysmorphic facial features (e.g. hypertelorism, down-slanting palpebral fissures, epicanthic folds, low set ears, micrognathia), webbing of the neck, cryptorchidism, and a susceptibility to malignant hyperthermia and/or rhabdomyolysis due to intensive physical strain, viral infection or statin use.
Identifier: ORPHA:99741
Parent terms: is a Malformation syndrome with short stature; is a Multiple congenital anomalies/dysmorphic syndrome-intellectual disability; is a Neurological muscular channelopathy due to a genetic ryanodine receptor defect; is a Congenital myopathy; is a Genetic multiple congenital anomalies/dysmorphic syndrome-intellectual disability; is a Genetic malformation syndrome with short stature; is a Rare disease with malignant hyperthermia
